Expanded metacarpals with widened medullary cavities
Homo sapiens, Human Phenotype Ontology gene annotations

Identifier: HP:0006232
Parent terms: is a Abnormal metacarpal morphology

Genes with this phenotype in their diseases (1):
- IFIH1 (interferon induced with helicase C domain 1): Singleton-Merten syndrome 1 (OMIM:182250)
